Phenotype: Leydig cell hypertrophy
Species: Mus musculus
Database: Mouse Genome Informatics, Mammalian Phenotype annotations of single-gene genotypes
Description: increased size of the interstitial cells that are found adjacent to the seminiferous tubules in the testicle and produce testosterone in the presence of luteinizing hormone (LH)
Identifier: MP:0013598
Synonyms: enlarged Leydig cells; hypertrophic Leydig cells
Parent terms: is a abnormal Leydig cell morphology

Genes whose perturbation gives this phenotype (3):
- Sult1e1 (sulfotransferase family 1E, member 1): Sult1e1<tm1Song>/Sult1e1<tm1Song> PMID:11713234
- Rfx2 (regulatory factor X, 2 (influences HLA class II expression)): Rfx2<Gt(IST10638H11)Tigm>/Rfx2<Gt(IST10638H11)Tigm> PMID:26248850
- Ar (androgen receptor): Ar<Tfm>/Y PMID:5452809
